Organism: Mus musculus
Source: MSigDB 2026.2.Mm, Mammalian Phenotype Ontology

Members (12):
- Apc (APC, WNT signaling pathway regulator)
- B3gnt6 (UDP-GlcNAc:betaGal beta-1,3-N-acetylglucosaminyltransferase 6)
- Ffar2 (free fatty acid receptor 2)
- Il2 (interleukin 2)
- Map3k8 (mitogen-activated protein kinase kinase kinase 8)
- Muc13 (mucin 13, epithelial transmembrane)
- Muc2 (mucin 2)
- Myd88 (myeloid differentiation primary response gene 88)
- Nlrp6 (NLR family, pyrin domain containing 6)
- Runx1t1 (RUNX1 translocation partner 1)
- Tlr2 (toll-like receptor 2)
- Tlr4 (toll-like receptor 4)

Set: MP_LARGE_INTESTINE_HEMORRHAGE
bleeding into any segment the large intestine
Exact source: MP:0031156
